# NFIC mouse

Organism: Mus musculus
Source: Enrichr library TRRUST Transcription Factors 2019
Set type: curated targets of a transcription factor
Resource: https://www.grnpedia.org/trrust/

Genes (11):
Gfap Fam89b Pdgfa Ccl2 Pdgfra Hgf Col1a1 Dspp Klf4 Mt1 Mbp
